Disease: distal myopathy 1
Species: Rattus norvegicus
Database: Rat Genome Database disease ontology annotations
Description: A distal myopathy that is characterized by autosomal dominant inheritance that has material basis in mutation in the MYH7 gene on chromosome 14q11.2.
Identifier: DOID:0070197
Synonyms: distal 1 myopathies; distal myopathy type 1; Gowers disease; Laing distal myopathy; Laing early-onset distal myopathy; MPD1
Parent terms: is a autosomal dominant disease; is a distal myopathy
Evidence codes: ISO sequence orthology

Genes annotated directly (2):
- Myh7 (myosin heavy chain 7): ISO from OMIM; ISO from ClinVar PMID:10563488
- Myh6 (myosin heavy chain 6): ISO from ClinVar PMID:25741868
